Congenital secretory diarrhea, sodium type (disorder)
Homo sapiens, Enrichr library DisGeNET

Set type: genes associated with a disease
Resource: https://www.disgenet.org

Genes (9):
- SLC9A3 (solute carrier family 9 member A3)
- SLC9A2 (solute carrier family 9 member A2)
- SERPINA13P (serpin family A member 13, pseudogene)
- CAV1 (caveolin 1)
- HGF (hepatocyte growth factor)
- SLC9A5 (solute carrier family 9 member A5)
- SPINT2 (serine peptidase inhibitor, Kunitz type 2)
- GUCY2C (guanylate cyclase 2C)
- SLC9A1 (solute carrier family 9 member A1)
